GDP-L-fucose salvage
Xenopus laevis, Gene Ontology annotations

The formation of GDP-L-fucose from L-fucose, without de novo synthesis. L-fucose is phosphorylated by fucokinase and then converted by fucose-1-phosphate guanylyltransferase (EC:2.7.7.30).

Identifier: GO:0042352
Synonyms: GDP-L-fucose biosynthesis, salvage pathway; GDP-L-fucose biosynthetic process, salvage pathway
Parent terms: is a GDP-L-fucose biosynthetic process; is a metabolic compound salvage
Aspect: biological process
Evidence codes: IEA electronic annotation

Genes annotated directly (1):
- fcsk.L (fucose kinase L homeolog): acts upstream of or within, IEA
